Set: regulation of protein neddylation
Species: Homo sapiens
Database: Harmonizome dataset GO Biological Process Annotations 2025
Link: http://amigo.geneontology.org/amigo/term/GO:2000434
Set type: biological process
Association: gene-biological process associations from curated gene annotations
Measurement: association by literature curation

Genes (20):
- CDKN2A (cyclin dependent kinase inhibitor 2A)
- COPS2 (COP9 signalosome subunit 2)
- COPS3 (COP9 signalosome subunit 3)
- COPS4 (COP9 signalosome subunit 4)
- COPS5 (COP9 signalosome subunit 5)
- COPS6 (COP9 signalosome subunit 6)
- COPS7A (COP9 signalosome subunit 7A)
- COPS7B (COP9 signalosome subunit 7B)
- COPS8 (COP9 signalosome subunit 8)
- COPS9 (COP9 signalosome subunit 9)
- DCUN1D1 (defective in cullin neddylation 1 domain containing 1)
- DCUN1D2 (defective in cullin neddylation 1 domain containing 2)
- DCUN1D3 (defective in cullin neddylation 1 domain containing 3)
- DCUN1D4 (defective in cullin neddylation 1 domain containing 4)
- DCUN1D5 (defective in cullin neddylation 1 domain containing 5)
- EPAS1 (endothelial PAS domain protein 1)
- GPS1 (G protein pathway suppressor 1)
- HIF1A (hypoxia inducible factor 1 subunit alpha)
- RPL11 (ribosomal protein L11)
- RPL5 (ribosomal protein L5)
